syndactyly
Xenopus tropicalis, Alliance of Genome Resources disease annotations

A synostosis that results in the fusion of two or more digits.

Identifier: DOID:11193
Synonyms: polysyndactyly; symphalangism; symphalangy; syndactylia; syndactylias; webbing of digits
Parent terms: is a synostosis; is a Congenital Limb Deformities
Child terms with annotated genes: brachydactyly-syndactyly syndrome (1); tarsal-carpal coalition syndrome (1); popliteal pterygium syndrome (4); Timothy syndrome (3); synpolydactyly (1); sclerosteosis (1); oculodentodigital dysplasia (1); cleft lip-palate-ectodermal dysplasia syndrome (1); periventricular nodular heterotopia 7 (1); orofacial cleft 7 (1); LADD syndrome (3); Fraser syndrome (5); Cenani-Lenz syndactyly syndrome (1); congenital heart defects, hamartomas of tongue, and polysyndactyly (1); syndactyly type 8 (1); syndactyly type 1 (1); syndactyly type 3 (1); syndactyly type 4 (2); syndactyly type 5 (1); syndactyly-telecanthus-anogenital and renal malformations syndrome (1); Filippi syndrome (1); acrocephalosyndactylia (7)
Evidence codes: IEA electronic annotation

Associated genes (6):
- bhlha9 (basic helix-loop-helix family member a9): implicated via orthology, IEA based on BHLHA9 (Hsa)
- gli3 (GLI family zinc finger 3): implicated via orthology, IEA based on GLI3 (Hsa)
- irf6 (interferon regulatory factor 6): implicated via orthology, IEA based on IRF6 (Hsa)
- irf6.2 (interferon regulatory factor 6, gene 2): implicated via orthology, IEA based on IRF6 (Hsa)
- nog (noggin): implicated via orthology, IEA based on NOG (Hsa)
- smo (smoothened, frizzled class receptor): implicated via orthology, IEA based on SMO (Hsa)

Further genes annotated to more specific terms (30):
- cacna1c (calcium channel, voltage-dependent, L type, alpha 1C subunit)
- cacna1f (calcium channel, voltage-dependent, L type, alpha 1F subunit)
- cacna1s (calcium channel, voltage-dependent, L type, alpha 1S subunit)
- ccnq (cyclin Q)
- chuk (component of inhibitor of nuclear factor kappa B kinase complex)
- ckap2l (cytoskeleton associated protein 2 like)
- fgf10 (fibroblast growth factor 10)
- fgf16 (fibroblast growth factor 16)
- fgfr1 (fibroblast growth factor receptor 1)
- fgfr2 (fibroblast growth factor receptor 2)
- fgfr3 (fibroblast growth factor receptor 3 (achondroplasia, thanatophoric dwarfism))
- fras1 (Fraser extracellular matrix complex subunit 1)
- frem1 (FRAS1 related extracellular matrix 1)
- frem2 (FRAS1 related extracellular matrix protein 2)
- frem3 (FRAS1 related extracellular matrix 3)
- gja1 (gap junction protein alpha 1)
- grip1 (glutamate receptor interacting protein 1)
- hoxd13 (homeobox D13)
- ihh (indian hedgehog)
- lmbr1 (limb development membrane protein 1)
- lrp4 (LDL receptor related protein 4)
- megf8 (multiple EGF-like-domains 8)
- nectin1 (nectin cell adhesion molecule 1)
- nedd4l (NEDD4 like E3 ubiquitin protein ligase)
- rab23 (RAB23, member RAS oncogene family)
- ripk4 (receptor interacting serine/threonine kinase 4)
- shh (sonic hedgehog)
- twist1 (twist family bHLH transcription factor 1)
- twist2 (twist family bHLH transcription factor 2)
- wdpcp (WD repeat containing planar cell polarity effector)
